Organism: Caenorhabditis elegans
Source: WormEnrichr library Coexpression Predicted GO Biological Process 2018
Set type: genes predicted for the term from their co-expression with genes already linked to it

Genes (200):
aat-6, abce-1, abcf-3, abhd-3.2, abtm-1, AC3.5, acaa-2, acox-1.2, act-5, aldo-1, amt-4, apy-1, asb-2, asg-2, atad-3, atp-2, atp-5, B0250.5, bckd-1A, bckd-1B, C11D2.4, C34C12.8, C47G2.3, cdc-48.2, cdkr-3,
cfim-1, ciao-1, col-128, coq-1, coq-5, coq-8, cox-15, cpr-5, cpr-8, cra-1, cri-3, ctsa-2, ctsa-4.1, daf-31, daf-9, dbt-1, ddl-3, ddp-1, dhcr-24, dhod-1, disl-2, dnj-10, dpy-13, dpy-4, dpy-5,
dpy-8, dpyd-1, ears-1, ech-5, eelo-2, egl-45, eif-2gamma, eif-3.B, elo-2, etfa-1, F09E5.3, F32H5.1, F37F2.2, F40A3.3, F46B6.6, F52B11.2, F52C12.2, F58F12.1, fars-1, fars-3, fbf-2, gars-1, gas-1, gcn-1, gfm-1,
gldi-1, gly-5, gmps-1, got-1.2, got-2.2, gsto-1, gsy-1, gtf-2H4, haf-4, haf-6, haf-9, har-1, hars-1, hmgs-1, hmt-1, hpo-29, hrg-4, hrg-7, hsp-6, hsp-60, iars-1, iars-2, K10C3.5, kat-1, laf-1,
lars-2, ldp-1, let-754, lon-3, lpd-6, mac-1, mai-2, map-2, mdh-2, mev-1, mppa-1, mppb-1, mrpl-11, mrpl-16, mrpl-2, mrpl-24, mrpl-39, mrpl-47, mrps-15, mrps-16, mrps-18B, mrps-9, mtss-1, nas-37, ndab-1,
ndua-7, nduf-9, ndus-8, nol-14, nol-6, nsun-1, nsun-5, nuo-5, oatr-1, pas-1, pas-6, pas-7, pbs-2, pbs-4, pbs-5, pcp-2, pcp-3, pcp-4, pgk-1, pgp-1, phb-1, phb-2, pnpt-1, ppgn-1, pph-5,
prmt-5, psme-3, pyk-1, rha-2, rol-6, romo-1, rpsa-1, rrp-1, sars-2, sdha-1, sdhd-1, set-27, set-29, sgt-1, skih-2, slc-36.2, sod-2, spl-1, sqt-1, sqt-2, srpa-72, sucl-2, T16G12.1, tin-13, tin-44,
tnt-2, tomm-20, tomm-40, top-3A, tsfm-1, tufm-1, tufm-2, uba-5, ucr-1, umps-1, wah-1, wars-1, wdr-12, xpb-1, Y16B4A.2, Y22D7AL.10, Y37E11AM.3, Y38F2AR.12, Y45F10D.7, Y47D3A.21, Y53C12B.1, Y53G8AR.8, Y54E10A.11, Y61A9LA.10, Y82E9BR.3

Gene list: cristae formation (GO:0042407)
